Organism: Xenopus tropicalis
Source: Xenbase phenotype annotations

Genes whose perturbation gives this phenotype (1):
- hoxc13 (homeobox C13): CRISPR PMID:38499530

Phenotype: absent claw of hindlimb digit 1
Absence of claw of hindlimb digit 1.
Identifier: XPO:0126244
Synonyms: missing claw of hindlimb digit 1
